GO term: glycogenin glucosyltransferase activity
Species: Xenopus tropicalis
Database: Gene Ontology annotations
Description: Catalysis of the reaction: UDP-glucose + glycogenin = UDP + glucosylglycogenin. This first reaction is a self glucosylation. Further UDP-glucose goups are added to the [1,4-alpha-D-glucosyl](n) group of glycogenin until a length of about 5-13 residues.
Identifier: GO:0008466
Synonyms: 1,4alpha-glucan-protein synthase (UDP-forming) activity; alpha-1,4-glucan-protein synthase (UDP-forming) activity
Parent terms: is a UDP-glucosyltransferase activity
Aspect: molecular function
Evidence codes: IBA biological aspect of ancestor; IEA electronic annotation

Genes annotated directly (3):
- gyg1 (glycogenin 1): enables, IEA; IBA
- gyg2 (glycogenin 2): enables, IEA; IBA
- vax2 (ventral anterior homeobox 2): enables, IBA
